microRNA set: NR4A1
Species: Homo sapiens
Database: miEAA, NPInter mature

microRNAs (55):
hsa-miR-1184, hsa-miR-1205, hsa-miR-1207-3p, hsa-miR-1208, hsa-miR-124-3p, hsa-miR-125a-3p, hsa-miR-1291, hsa-miR-1293, hsa-miR-1301-3p, hsa-miR-1321, hsa-miR-1909-3p, hsa-miR-1910-5p, hsa-miR-198, hsa-miR-205-5p, hsa-miR-214-3p, hsa-miR-27a-3p, hsa-miR-27b-3p, hsa-miR-302c-3p, hsa-miR-3143, hsa-miR-3154, hsa-miR-3166, hsa-miR-3190-5p, hsa-miR-3198, hsa-miR-342-3p, hsa-miR-363-3p,
hsa-miR-370-3p, hsa-miR-371a-3p, hsa-miR-4254, hsa-miR-4263, hsa-miR-4292, hsa-miR-4294, hsa-miR-4309, hsa-miR-506-3p, hsa-miR-513a-3p, hsa-miR-518a-3p, hsa-miR-518b, hsa-miR-518c-3p, hsa-miR-518d-3p, hsa-miR-518e-3p, hsa-miR-518f-3p, hsa-miR-542-3p, hsa-miR-544a, hsa-miR-573, hsa-miR-576-3p, hsa-miR-593-3p, hsa-miR-608, hsa-miR-615-3p, hsa-miR-637, hsa-miR-766-3p, hsa-miR-92b-3p,
hsa-miR-93-3p, hsa-miR-933, hsa-miR-937-3p, hsa-miR-940, hsa-miR-98-5p
